GO0005243 gap junction channel activity
Mus musculus, miEAA, miRWalk GO mature

microRNAs (7):
- mmu-miR-181a-5p
- mmu-miR-206-3p
- mmu-miR-324-3p
- mmu-miR-1a-3p
- mmu-miR-7b-5p
- mmu-miR-9-5p
- mmu-miR-425-5p
